Transcription factor: Ctcfl (CCCTC-binding factor like) (part 3 of 3)
Species: Mus musculus
Database: TFLink, small- and large-scale evidence

Targets, continued:
Ntrk1, Mtr, Cop1, Atxn7l2, Eri2, Xpo6, Srrm2, Setd2, Thbs4, Rnps1, Coq5, Cdin1, Mid2, Zfp667, Rbbp4, Pdik1l, Rcan2, Slc52a3, Lfng, Tmem177, Creld2, Haus4, Tmem163, Rpl31, Pir,
Syt9, Capns1, Slc35a1, Ncoa2, Klhdc10, Dpp4, Med21, Cox7c, Angel2, Ccbe1, Tmem260, Rmnd5b, Fars2, Impa2, Ccdc106, H1f2, Sh3gl2, Timmdc1, Adcy7, Zfp688, Loxl4, Zfp712, Eri3, Abhd16b, Cdc42,
Psmd9, Rec114, Smpd5, Prep, Pign, Flywch1, Slc22a21, Srgap1, Rock1, Defb30, Fabp5, Fam114a2, Enpp6, Adam17, Pqbp1, Ajm1, Nod2, Slc66a2, Mgst3, Rnf167, Kif26a, Dydc1, Fus, Nrm, Snx16,
Slx4, Rnaseh2a, Gabra1, Per1, Mettl14, Zfp710, Pex3, Phf24, Cnnm3, Uba1, Rxylt1, Hspa13, Mov10l1, Sdc2, Crlf1, Cnih2, Tut4, Cfap410, Tab1, Ppm1l, Ppp1r15a, Stn1, 4930503L19Rik, Ndufaf8, Ctsz,
Aplp1, Hagh, Znrf1, Skap1, Kctd9, Foxj1, Adnp, Nthl1, Zbtb12, Tgm2, Xkr4, Misp, Pip4k2c, Saxo2, Pacs1, Sgce, Snn, Btnl10, Etv6, Soat1, Galk2, Thra, Hmgb2, Helt, Dnajc19,
Kctd6, Cct5, Fam217b, Gtf3c2, Tcof1, Chac1, Gtf2h5, Zbtb25, Oxct1, Eif2b1, Trappc13, Efhd2, Nup155, Akap13, Zfp341, Atf1, Tmtc3, Ssr1, Zbtb2, Trim68, Sik3, Bnip2, Psen2, Kpna4, Ino80c,
Wwp1, Galnt18, Rfx7, Ankrd9, Lrp1, Paqr4, Stt3a, Tia1, Adgrl2, Paics, Cnppd1, Chmp1a, Tuba1a, Anapc10, Kif7, Lcmt2, Ubash3b, Cnot2, Psph, Rasa1, Clic1, Mfap5, Hoxc8, Unc5b, Zfat,
Tbl1xr1, Tafa3, Sh3tc1, Nopchap1, Cystm1, Zfp536, Ltk, Gpr3, Arhgap8, Slc2a10, Tmem151b, Pcyox1l, Tsc22d2, Taf8, Hoxa10, Phb2, Setd1b, Eif1ax, Neu3, Csnk1g2, C1qtnf3, Nhsl2, Usp11, Cdca8, Angel1,
Spidr, Dnajb2, Atp2c1, Csdc2, Rpl11, Neurl2, Nrf1, Lrrc42, Pogz, Pax2, Ccdc28b, Rbm33, Cgref1, Zfp141, Pabpc1l, Tenm2, Pip4k2a, Mrpl12, Nfat5, Tmeff1, Cacnb1, Spata22, Cab39, Mrps10, Rnf130,
Ubac2, Chuk, Plpp2, Hook2, Numbl, Ablim3, Rtn4rl1, Hlf, Pnpla7, Meaf6, Mcm4, Add1, Supv3l1, Derl1, Lsm2, Slirp, Vsig8, Tssk6, Fgfr3, Metap1d, Tmem256, Abt1, Zbtb35, Ggps1, Vamp5,
Aldh2, Cdh11, Ercc2, Agps, Sorbs1, Tmem129, Ttyh3, Nucb1, Dync1i2, Sel1l2, Atp6v0c, Sympk, Fkbp1b, Mapk15, Zfp37, Slco3a1, Arhgef1, Necap2, Ilf3, Gm21981, Tox, Cxxc4, Usp24, Nova2, Homer2,
Tfr2, Nfkbil1, Col6a6, Chmp1b2, Parm1, Septin9, Nt5c, Cep70, Baz2a, Adam11, Mettl28, Igf2bp1, Ppp1r2, Pwwp3a, Cptp, Inpp5e, Rnpc3, Pop7, Pdlim5, Map2k4, Snd1, Lce1e, Gatc, Txnl4a, Zfp639,
Ap4s1, Lamtor2, Hspa2, Ddx24, Xpo7, Matn2, Zfp518a, Cbfa2t2, Nxn, Ranbp3, Cdkal1, Poln, Smndc1, Yju2, Mier1, Catsperz, Timm10, Tacc3, Mycl, Smurf1, Lig4, Cyp2j13, Rer1, Tank, Vps37b,
Bola3, Ube2l6, Rrn3, Gmpr, Rerg, Fat1, Taf3, Zfp788, Uqcrh, Trmt6, Dnai4, Nde1, Eif4h, 1600014C23Rik, Washc5, Gpr137, Stambpl1, Plcl2, Abi1, Pdlim1, Scml2, Scarb1, Crispld2, Vars2, Gck,
Fgd6, Srcap, Emid1, Hoxc5, Lmtk3, Ppp2cb, Nfx1, Picalm, Tlk1, Kcnmb4, Mob3a, Mtus2, Rnf8, Dpep3, Irs1, Dnajc3, Got2, Ncor2, Setdb2, Rnf185, Ly6h, Mtx2, Wdhd1, Gemin6, Zdhhc18,
Eif3j1, Inppl1, Rpia, Cacnb3, Maml1, Zmat3, Bzw1, Ccnh, D630045J12Rik, Nln, Phldb3, Flot1, Osbpl1a, Slc35f6, Ufsp1, Gpaa1, Fnbp4, Tgfbrap1, Asb7, Vgll4, Prr23a2, Ccdc3, Igfals, Mgat4f, Cdh18,
Sypl1, Krt90, Vim, Pygb, Fam110a, Mcidas, Htra3, Taf9b, Bhlhb9, Ccnj, Commd5, Lgi4, Sdcbp, Ccser2, Rpap2, Stk38l, Smn1, Ankle1, Eif4ebp2, Exosc1, Hk2, Tor4a, Mkln1, Prmt7, Phyh,
Tmc3, Id3, Sp6, Cux1, Otulinl, Magi2, Sde2, F2rl1, Knop1, Zfp281, Tpgs1, Maskbp3, Hoxc6, Sp2, Farp1, Fkbp6, Pyroxd1, Elf3, Cyp8b1, Map1lc3a, Prkx, Tmsb10, Myorg, Fastk, Fbxo46,
Rnasek, Cic, Ppp4r3a, Atpaf1, Gfus, Tuba1b, Dnali1, Plod3, Maco1, Plppr2, Zfp110, Tanc2, Col1a2, Ext1, Sec14l2, Pvalb, Peg10, Klf7, Otud7b, Mycbpap, Ankrd42, Ikbkg, A530084C06Rik, Terf2ip, Rbm26,
Psmd13, Ep300, Srrm3, Crbn, Dclk1, Napsa, Actn4, Ovol1, Pax6, Smarcb1, Chit1, Smchd1, Mib2, Tmem230, Ap3b2, Liat1, Wrap53, Abcc1, Epha2, Tpm1, Trpc4ap, Ppme1, Nt5dc1, Asxl2, Tmem43,
Rufy2, Cdt1, Atp5f1a, Slc1a4, Gins4, Atg10, Cyp4f17, Ncbp1, Ruvbl2, Sgo2b, Ncoa1, Retsat, Cilp2, Micos10, Dipk1b, Plscr3, Ncapg2, Slc6a9, Lix1l, Prc1, BC049762, Synrg, Rasa3, Gm27029, Eml1,
Rgs2, Sh3gl1, Zbtb37, Ttpal, C2cd3, Cnih3, 2510039O18Rik, Ephb6, Mfsd11, Evc2, Ppp2r2a, Nif3l1, Timcc, Ift70b, Fech, Ubald1, Ankrd16, Ak3, Rrp1b, Herc1, Auts2, Alkbh5, Atxn1l, Galr1, Sohlh2,
Spag5, Mvb12b, Ctso, Slco4a1, Stard9, Osbpl7, Npdc1, Ptges2, Utp14b, Txndc17, Ywhaq, Bbs10, Zfp764, Dis3l2, Igf2r, Mrps26, Rpl34, Gm10549, Drosha, Pdgfc, Vcl, Kpna1, Jag2, Phlpp2, Carm1,
Dync2h1, Ntrk2, Cbx1, Slc35e4, Zfp385a, Smad4, Adamts5, Rnf146, Zfp777, Zdhhc16, Znrf2, Ints14, Lama5, Crtac1, Rpl35a, Atraid, Hyou1, Camk2a, Kit, Cuta, Dok1, Acin1, Yipf4, Trim8, Rfx6,
Flcn, Arl5c, Nalf1, Wdr75, Kiaa0100, Mob2, Ndufa1, Slc31a1, 4930519P11Rik, Cep55, Unkl, Acaa2, Rabl2, Fez1, Abi2, Mpped2, Zfp61, Hnrnpk, Rbm43, Nhlrc1, Septin4, Tmem94, Pgm2, Septin2, Mmgt1,
Epo, Cntrl, Steap1, Zc3h3, Wfs1, Mthfsd, Dlst, Fam178b, Dmrt3, Macroh2a1, Yap1, Kntc1, Ndufc1, Adipor2, Ntn5, Pcsk9, Gm21992, Gfra1, Galc, C1galt1, Tceanc2, Terb2, Dync1i1, Dusp23, Golga3,
Ptk7, Cwh43, Hs1bp3, Cabyr, Sox14, Eva1a, Zfp449, Hells, Prdm9, Msl3, Tmcc2, Trib1, Tbc1d2, Ppfia3, Uqcrc2, Pstpip1, Avil, Gpr27, Slc28a3, Mast1, Sertad1, Drd1, Arf5, Cda, Wnt6,
Prkd3, Atp8a1, B3galt6, Ehd1, Gata4, Ckap2, Znhit2, Jade3, Tomm20, Hectd2, Dido1, Gnpnat1, Prr23a3, Slc9a1, Mtco1, Fbxw2, Dennd5b, Cenpl, Atxn3, Rex1bd, Alyref, Rrp36, Mrps12, Frmd4b, Ccny,
Lrrc66, Crtc1, Stx11, Ptgis, Ighv7-3, Gtpbp3, Cmtr2, Cep78, Etv5, Nol8, Selenof, Ppp2r2b, Dld, Fibcd1, Slc9a7, Rapgef6, Zbtb46, Gja5, Col12a1, Rprd2, Zfp507, Dnal4, Mex3d, 1810010H24Rik, Pigyl,
Poli, Kidins220, Fignl1, Zmiz1, Pcf11, Cars1, Rbp4, Hnrnpa2b1, Nlk, Rab8b, Cdk5rap1, Lats1, Smap1, Pxk, Rbm20, Sik2, Slc25a30, Trim69, Braf, Sesn1, Nkx2-2, Patj, Rbis, Tmem167b, Zfand5,
Onecut3, Ywhae, Mrpl44, Gskip, Gbx2, Ctdspl2, Sall3, Kdelr3, Ptov1, Unc45a, Ciao3, Kcna6, Ppp1r3c, Mllt3, Dip2b, Hivep3, Gtf3c4, Spats2, Pla2g2c, Prpf4, Tnrc6c, Helq, Traf6, Adsl, Taf12,
Bbip1, Dcun1d2, Acvr2b, Capn7, Gm10699, Shisal1, Mogs, Lmbr1l, Speg, Brwd1, Ndufb8, F5, Smarcd3, Epb41, Tmem80, Pms2, Rmc1, Setd5, Hpca, Rchy1, Moxd1, Plcl1, Caskin1, Ptpn4, Mtcp1,
Ublcp1, Tm6sf1, Sik1, Tcf19, Kbtbd4, Med26, Tram2, Serhl, Tmem40, Rbm6, Syce2, Syndig1, Uhrf2, Gpr68, Rho, Spata2l, Gxylt1, Mplkip, Mat2a, Mdga1, Nup50, Klc1, Htr7, Slc16a11, Bltp3b,
Etnk1, Ggta1, Ehbp1, Tmem126a, Zfp280b, Naaa, Hacd4, Bcas3, Il12a, Degs2, Pomk, Cnst, Tfb2m, Zdhhc24, Rpl36, Pagr1a, Cyp26a1, Pcnx3, Tmbim6, Abhd14a, Exoc6, Fancd2, Nsmce4a, Pitx3, Hip1,
Pcsk7, Shc3, Rpl3, Map3k15, Rpl37, Ppp1r3e, Mex3b, Pard6g, Ahsa1, Abcg8, Klhl42, B3gnt7, Ankrd6, Gm5089, Zfp523, Syt11, Rb1cc1, Memo1, Rasl10a, Dusp14, Sfxn3, Dab2ip, Emp2, Nmral1, Clpb,
Itprip, Fam229b, Pcnx2, Ppat, Pdia6, Plk2, Pdia4, Dazap1, Nkiras2, Pcdh10, Cnot10, Cd55, Notch4, Slc38a2, Kcnk6, Gm17349, Shox2, Lpl, Glt8d2, Gm42421, Ube2d1, Zfp770, Aldh18a1, Cyren, Ap1ar,
Eed, Slc25a39, Abcg5, Grap, Cbln1, Nsfl1c, Fam131b, Insyn2a, Bbof1, Ncaph2, Mrps18a, Arl16, Nup210, Cacng7, Hnrnph3, Rras, Coq10b, Ccne1, Ing2, Cblb, Rpl36a-ps1, Nynrin, Chtf8, Arhgap20, Unc5a,
Cited1, Birc2, Cox6a1, Ptprt, Rfx4, Fbxo3, Fchsd2, Tanc1, Fis1, Syne2, Wac, Med13l, Lpin3, Fmn2, Fank1, Septin7, Cabp1, Mphosph8, Ube2s, Ube4b, Drg2, Slc6a1, Ccdc102a, Dner, Metrn,
Selenow, T, Zfp747, Scly, Socs3, Evi5, Mtcl1, Smim7, Klf9, Adrb2, Tmem116, Rap1gap2, Tbc1d9b, Raly, Glod4, Slc39a6, Tbx21, Rala, Smim5, Clxn, Sccpdh, Edf1, Triobp, Mrps15, Ccdc116,
Actrt3, Cibar1, Khdc4, Arnt2, Smim29, Ints11, Nup43, Ctr9, Paip1, Ostc, Chst15, Macf1, Plagl1, Celf3, Cdk4, Or10a49, Cdk8, Cdca7l, Papolb, Tomm40l, Sptan1, Slc24a3, Csf3, B4galt7, Mlh3,
Tob1, Ccr10, Smyd5, Atf7, Arfgap1, Amotl2, Tprg1l, Tpst2, Cdipt, Slc35h1, Dync1li1, Hnf1b, Neil2, Lrrc51, Fzd3, Reln, Nr1i3, Nectin3, Prkar1b, Cage1, Stx18, Minar1, Fxyd5, Fgd2, Mrpl38,
Sec31a, Lrrc8b, 2310061I04Rik, Gm8206, Zdhhc17, Xpnpep1, Syngap1, Farsb, Ppwd1, Mcm3ap, Rnft1, Arhgap22, Emx2, Patl1, Wdr3, Timm22, Fbxo47, Fuca1, Atp2b4, Atic, Tet2, Spryd7, Ube3d, Washc4, Dpf1,
Ghrh, Rab13, Nt5c1a, Sema4f, Hr, Eef1akmt3, Dpy30, Slc35e2, Rell2, Morc2a, Akap9, Acads, Barhl1, Sgpl1, Erp29, Pip4k2b, Tle2, Nrn1l, Cul4a, Pcdha11, Cenps, Mblac2, Zdhhc6, Wdr76, Cdan1,
Erlin1, Msx3, Pde4a, Mrpl33, Cox7a2l, Fam107a, Kin, Scp2, Snx18, Cstf2t, Cuedc2, Tph1, Nfya, Ntrk3, Gab1, Rabep2, Gnb2, Dgkg, Pacrg, Prn, Rap2c, Cenpn, Ginm1, Rnf5, Apbb1,
Agpat3, Cadm4, Nufip2, Fam3c, Foxa3, Etl4, Atpsckmt, Iqsec1, Nox4, Fbxo38, Tbc1d17, Adgrb1, Slc29a4, Dicer1, Vkorc1, Gm9949, Tuba3a, Bsdc1, Slitrk5, Prrc2a, Srsf10, Nat8f4, Dmrtb1, Chkb, Ppm1b,
Rhod, Actn3, Sh3gl3, Ccnb1, Nkx2-5, Snx32, Tbc1d8, Fbf1, Sertm1, Mob1a, Afg3l2, Lsm10, Sox12, Cry2, Slc35a4, Zfp111, Slc36a1, H60b, Dap3, Dhx8, Tiam2, Slbp, Trp53i11, Atr, Tmed5,
Hps3, Cdk7, Fhip2b, Cmtm6, Ap4b1, Zfp169, Cblc, Kcna4, Pex11b, Npr3, Sfr1, Zfp786, Apex2, Cdc34, Mettl1, Iqch, St3gal6, Hbegf, Uba6, Nab1, Zcchc4, Rac1, Slc15a3, Oasl1, Sepsecs,
Espn, Rspo4, Dock6, Akip1, Entrep3, Tubb6, Gtpbp4, Map4k4, Gli1, Slc37a1, Lonp1, Nuak1, F11r, Nicol1, Plcb1, Elf4, Runx1t1, Gdnf, Arhgap35, Mphosph10, Iqgap3, St3gal4, E2f3, Entpd6, Kcnc1,
Thnsl1, Wdr5, Pi4ka, Jmjd1c, Nptxr, Ackr3, Rasl11a, Zdhhc2, Ccdc86, Yif1b, Arhgdig, Bora, Olfm1, Abhd5, Pgap3, Nsmaf, Lrrc3c, Lrrc8d, Plekhg1, Pigf, Tfam, Tyrobp, Bcl6, Sbf1, Pink1,
Srcin1, Clstn1, Mcm3, Cspp1, Slc6a16, Zfp800, Mrpl52, Sf1, Zic4, Dvl2, Tac4, Plcxd2, AW554918, Nop56, Abcg4, Zcchc24, Rdh14, Gm5444, Slc1a2, Sanbr, Stxbp4, Tmco4, Srpk1, Dagla, Mroh1,
Slc35b1, Amph, Arl14ep, Gramd2a, Tbc1d24, Cldn23, Atp6v1d, Abhd11, Soat2, Wdtc1, Pias4, Cdc14a, Wdr43, Arf1, Cav1, Nasp, Dok2, Dlx2, Tasor, Slc47a2, Srpk2, Ocln, Sppl3, Klhl29, Odf2,
Radil, Rccd1, Cntfr, Plekhf1, Cebpb, Gas2, Capn10, Borcs6, Thap3, Map7, Anpep, E2f6, Lsm1, Ighmbp2, Ddx1, Bdnf, Lonrf2, Fam181b, Cntn2, Wsb1, Ydjc, Lsm8, Srsf3, Ssna1, Eme2,
Jag1, Ppp2r5d, 2410002F23Rik, Sp1, Derl2, Adcy3, Cluh, Kirrel1, Mipep, Plxdc2, Vav3, Alox12e, Nprl3, Rfx3, Ank1, Adora1, Trim25, Scyl1, Slc25a25, Retreg1, Asb8, 4930507D05Rik, Slc33a2, Fgf20, Abhd13,
Chka, Nqo2, Ralgapa1, Glrx3, Pigx, Fam187b, Fbxl2, Wdr24, Vps37a, Scnn1g, Tex9, Bcan, Lmo7, Oga, Exog, Rnf215, Efemp2, Ndor1, Mrpl48, Atg5, Dtwd1, Insrr, Ido2, Ism1, Bcam,
Bola2, Ubr4, Efna5, Bak1, Gm10717, Adamtsl3, Ddx39b, Dusp22, Otud3, Cflar, Laptm4b, Kcne1, Poldip3, Shank1, Ddb1, Yme1l1, Slc16a5, Usp33, Fgfrl1, Slc16a1, Arl3, Ccdc9, Ssh2, Traf4, Pom121,
Gatb, Bin1, Mtres1, Faap100, Degs1, Dnajc7, Mettl16, Dync2li1, Fpgt, Lmo1, Sycp2, Npnt, Grina, Krtcap3, Ube2h, Cdca4, Disp3, Fhip1b, Trim46, Mus81, Rgs12, Nlgn1, Rps6ka1, Rbm7, Pxmp2,
Sned1, Gm5617, Dsc3, Tubb4a, Bbs4, B4galnt1, Mcee, Tyms, Ct45a, Tnfsf11, Anks1, Cldn1, Man2b2, Arl8a, Zfyve19, Pld3, Clybl, Slc17a5, Zfyve1, Herpud2, Serpine2, Serinc5, Oxsm, Fermt2, Cyb561,
Ltbp2, Gars1, Yrdc, Hopx, Btbd19, Tspan18, Cad, F7, Cdc25b, Esrrb, Polr3gl, Snrpb, Unc5c, Rhpn1, Nphs2, Pfkfb3, Src, Abhd18, Naglu, Aagab, Rnf6, Dnajc14, Kctd1, Rap1b, Ddx41,
Stpg2, Nenf, Ubl4a, Parp2, Dnajc8, Elf2, Rsbn1l, Ccdc85c, Lemd3, Dynll2, Gm15217, Asrgl1, Lyrm9, Usp31, Dot1l, Bysl, Nf2, Bicdl2, Bloc1s3, Ppp2r2d, Pik3ca, Ascl2, Sephs2, Dnase2a, Ascc1,
Spint1, Exo5, Cbarp, Spata2, Grin2a, Axin2, Gm42957, Mbtps2, Pofut2, 4933415A04Rik, Wdr83, Dstyk, Dmxl2, Pard3, Atad2, Ubr3, Herpud1, Mtrf1l, Zfp623, Myo1b, B3glct, Rbm24, Rragd, Atg16l1, Ap2a1,
Krit1, Tmem59, Rab11fip3, Gm10718, Peli3, Sod2, Fbxo45, Ddit3, Dgki, Tmem123, Hsd17b8, Abcb9, Rab3gap2, Cbfa2t3, Tmem132a, Nelfe, Hebp2, Tsc1, Man1c1, Racgap1, Emc10, Tent2, Ghitm, Tbp, Tspan14,
Pkdcc, Stard7, Coro1c, Il11ra1, Ice1, Borcs5, Fbxl18, Mrtfb, Fbxw8, Cfap46, Hdlbp, Cdc37l1, Obi1, Nfkbib, Tmem91, Dr1, Galnt1, Bccip, Epb41l5, Timm17b, Gm42688, Ddx49, Megf10, Hacl1, Aldh1a2,
Hrh3, Irf3, Tmem132e, Arhgap36, Sowaha, Cox5a, Rbbp8, Gtf3c3, Kif2c, Kif19b, Arid3b, Acot11, Arpp19, Vpreb1a, Tbc1d2b, Ppid, Mtnap1, Nos1, Ccdc57, Plaa, Scfd1, Rnf139, Top1mt, Fnip1, Gpx7,
Schip1, Fos, Hoxc9, St3gal3, Tef, Prnp, Lipe, Ubald2, Eng, Acad9, Haus8, Atp5mj, Tmed1, Atg101, Kcp, Flt3, Lactb2, Abca17, Gm973, Gorasp2, Fau, Mpc1, Elovl4, Adra1b, Mpp2,
Unc80, Six2, Chaf1b, Wrap73, Fam199x, D16Ertd472e, Clk2, Saal1, Coq7, Iqcb1, Ttc17, Ring1, Mark4, Nos3, Satb1, Ppig, Slc30a4, Clasrp, Pianp, Plp2, Skic8, Zmym6, Oplah, Scarf2, Zfp473,
Uchl3, Slc35e3, Usp13, Whamm, Gbgt1, Mrps16, Tpsg1, Ovol2, Hsph1, Chp1, Neto1, Phtf1, Bmp6, Crim1, Ube2m, Ndufab1, Nsmce2, Cnih1, Cdh22, Nrbp2, D3Ertd751e, Arfip2, Tsen2, Smim12, Lpcat3,
Surf4, Usp29, Pwwp2a, Tmpo, Entrep2, Tmem54, Ifngr1, Ca11, Tsc22d1, Trim56, Thbd, Sgsm1, Pex7, Pgap1, Parva, Kmt2d, Psapl1, Kndc1, Ccdc33, Arhgef9, Tomm6, Efnb3, Wdr12, Tti1, Paqr8,
Atp5me, Lzts3, Slc39a7, Cfl2, Cldn10, Dennd3, Tmbim4, Zfp280d, Fry, Dpy19l3, Zfp708, Eif1b, Itga4, Chmp4b, Zwilch, Uqcrc1, Kdm2b, Csmd2, Cep170, AU040320, Daglb, Nfyb, Hip1r, Mri1, Ctdsp2,
Bcl2l11, Slc25a22, Phf23, Prm3, Lpcat4, Nsun3, Cnp, Steap2, Dusp8, Mast2, Strada, Emg1, Rcor1, Prf1, A330017A19Rik, Itpripl1, Mtmr10, Fndc10, E2f1, Smarca4, Acp7, Cirbp, Spart, Smyd4, Tbcc,
Gbp5, Map3k4, Coa8, Prpf40a, Ankrd26, Ddhd2, B4gat1, Ccdc157, Kmt5c, Ets1, Rps20, Pym1, L3hypdh, Ncoa6, Adam33, Rab3b, Mtbp, Itsn1, Odc1, Nxph4, Psmb11, Tamalin, Srgap2, Map2k3, Kcna7,
Hint1, Tmem231, Gscdt, Larp1b, Cdh1, Zfp148, Inf2, Nelfa, Def8, Septin3, Gemin7, Jmjd6, Tufm, Arf4, Ap1s2, Mif4gd, Map3k5, Gjc2, Bcr, Slmap, Immt, Cenpx, Enkur, Clcn7, Rin3,
Nfam1, Vamp4, Nell1, Osbpl5, Gm10762, Jam2, Eif5, Atad5, Ptcd1, Mme, Tox3, Smc5, Tm9sf3, Bnc2, Ecd, Pip5k1c, Rab5if, Ppp2r5e, Rapgefl1, Vti1a, Chek2, Ap5s1, Phlda1, Gnpat, Kctd12,
Oxtr, Tubgcp2, Ipmk, Boll, Shc4, Gosr2, Dennd1a, Ube2j1, Dmwd, Ftl1, Prag1, Natd1, Gpd2, Dapk3, Gosr1, Ppp2r3d, Mcoln1, Pmf1, Stim1, Atmin, Pcgf1, Gm10801, Snupn, Ddah2, Ewsr1,
Lmo4, L3mbtl3, Tob2, Galr2, St7l, Ly6e, Fli1, Mcc, Lyzl4, Arhgap33, Clip3, Zmiz2, Rbm18, Katnbl1, Ndst3, Naprt, 2610318N02Rik, Ca12, Brd2, Gramd4, Slc41a3, Mid1ip1, Rtn4, Pald1, Armc5,
Stxbp5, Prlr, Dennd10, Gp1bb, Pstk, Rnf2, Elfn1, Coro2a, Crebzf, Kremen1, Psmb1, Rhoq, Rnf13, Rnf11, Rrs1, Exd1, Pdcd2l, Vps13b, Fam135a, Synpr, Mical3, Hmgb3, Ubxn4, Prdm5, Ash2l,
Kif26b, Ssh1, Hhipl1, Btbd2, Etv1, Stc2, Ap4e1, Art5, Trav3-4, Prpf40b, Ppp1cc, Dlgap1, Pik3r1, Atad1, Igf2, Gpcpd1, Plekha8, Proser2, Cyp24a1, Osbpl9, Nav2, Trim65, Mbd4, Dsn1, Muc1,
Arfgef3, Fbxw17, AI854703, Yipf3, Slc4a11, Prkag2, Irf9, Cables2, Selenov, Slc30a5, Ccdc77, Alox5ap, Mis12, Fut10, Tfpi2, Rtp3, Thap11, Adgrg6, Ager, Ca8, Rpl29, Dctd, Zfp9, Ccdc34, Skp2,
Clptm1, Gng13, Cdh24, Twnk, Alg12, Trpm7, Tmem150a, Lpp, Tbc1d5, Gclc, Mgme1, Ptges3l, Egln2, Coasy, Gtf2h3, Sdhaf2, Tcf7l2, Camta1, Zfp335, Mta3, Tollip, Eif5a, Rad23a, Bap1, Trnt1,
Cul3, Fra10ac1, Axin1, Tnfrsf11a, Mau2, Sphk1, Zdhhc13, Tcf25, Sigmar1, Spout1, Cyth2, Tmem239, Shisa5, Repin1, Klhl11, Ccn2, Ss18l1, Gm28042, Slc35b2, Tcp1, Mix23, Pank4, Arl2, Mtmr4, Dock9,
Synpo2, Ncs1, Uvrag, Ube2t, Tbck, Mfsd8, Polr1b, Il34, Rnmt, Gad1, Uhmk1, Evpl, Rab43, Plekha5, Gon7, Ist1, Ndufaf4, Cav3, M6pr, Gpc4, Tusc1, Hs3st5, Gm28778, 4930524J08Rik, Slc13a3,
Gphn, Tmem203, Clock, App, Nudt5, Afp, Txnrd2, Rab11a, Ranbp6, Plpp5, Ddx39a, Lurap1, Neu1, Txndc15, Sulf1, Tut7, Raver2, Hnrnpm, Aip, Slc29a1, Npff, Dmtn, Alg1, Aldh3a2, Inka1,
Bod1, Tab2, Fbxo7, Slc45a3, Rmdn1, Ugp2, Ccnt1, Slc31a2, Rab29, Pwwp3b, Alg5, Hspe1, Igf1r, Pik3cb, Atm, Eef1d, Chpf, Fbxl12, Stard3, Lsp1, Hexim1, Actg1, Capn1, Fcna, Epha4,
Ipo4, Aldh16a1, Kmt2b, Atp7b, Strip1, Grid1, Akna, Smarca5, Nr2f6, Gsk3a, Fgf5, Palm3, Brd9, Lrrc74b, S100a6, Vmn1r4, Rcan3, Birc3, Vps28, Actr10, Dab1, Tldc2, S100pbp, Zswim7, Fam241b,
Tacr1, Best1, Bri3, Cbln2, Slc25a13, Papola, Trnau1ap, Fkbp1a, Pgls, Zfyve16, Ska3, Mtfmt, Cipc, Pknox1, Eif3e, Zfp7, Adamts14, Dll4, Vax2, Abcg3, Ednra, Marchf7, Dnajc10, Wdr89, Fam229a,
Rcbtb2, Abca4, Tnpo1, Mtss1, Lrrc71, Mtmr2, Cpne5, Ccnf, Sys1, Rnf115, Dhrs13, Zc3hav1, Pkn2, Rars2, Homer3, Zfp692, Eif3l, Mbd3, Jmjd7, Rgs10, Txndc9, Mrps23, Ap1b1, Plcb3, Kazn,
Mdfi, Thnsl2, Acbd4, Lcp2, Nipsnap1, Bud31, Rab39a, Hic2, Lamc1, Aadat, Cacng5, Ufd1, Cdo1, Spa17, Akr1a1, Tbc1d4, Rnf38, Myo5b, Cpne2, Mtco2, Golga7, Rpl19, Myo5a, Megf8, Stau2,
Zkscan1, Sdhd, Kifc5b, Fdxacb1, Kat2a, Mpdu1, Fbxl4, Agl, Hccs, Baz1a, Ttc39a, Col2a1, Casp9, Spink10, Rexo2, Nfatc2ip, Proser1, Zfp994, Bbs5, Dyrk1b, Bahd1, Erbb2, Galnt10, Gm5447, Tmem200a,
Wdr1, Bcorl1, 9430015G10Rik, Smg6, Nup93, Grk5, Fsip2, Snx11, Ccsap, Pik3ap1, Il20ra, Tstd2, Siae, Rps6kb1, Tchp, Mindy2, Gpr137b, Daam1, Gm20661, Dusp4, Psmb2, Mbnl3, Brox, Zfp46, Irf7,
Atrx, Acsl3, Egr4, Esr2, Daxx, Adam23, Vps53, Hoxd3, Ckm, D430041D05Rik, Pou3f3, Rrp7a, Rnf34, Commd3, Pex13, Tln1, Cebpd, Sugp1, Pak1ip1, Bpifb4, Capn5, Utp23, Myl4, Haspin, Noxa1,
Serinc3, R3hcc1, Ifih1, Csnk2a2, Mrpl35, Smarca1, Taf9, Ccnd2, Rnf19a, Slc20a2, Rfwd3, Kptn, Polr2i, Incenp, Kcnk12, Pmm2, Eif4a3, Epn1, Moap1, Endod1, Gpr108, Efcab9, Socs5, Bace1, Prkacb,
Josd2, Mfap3l, Slc16a10, Rab18, Msi1, Atoh1, Akt1s1, Afdn, Foxj3, Clcnka, Azi2, Fam78a, Tnfsf12, Tbx18, Nvl, Timm44, Irf2bp2, Hid1, Zfp672, Cdc42bpa, Syde2, Psd3, Epb41l4b, Mmp24, Tm9sf1,
Bbs9, Gpr63, Gpam, Uckl1, Drc2, Tmem98, Wars2, Ubqln4, Ssr2, Recql4, Adpgk, Diablo, Gnaq, Zmynd19, Fgf15, Ctnnal1, Noc4l, Jup, Cep95, 1700069L16Rik, Afap1l2, Aak1, Kcnk18, Rnf220, P3h3,
Amacr, Cd6, Agap1, Pnrc2, Mink1, Pfas, Lat2, Tmem237, P2rx4, Ddx19b, Nisch, Acad10, Dclre1a, Kcnq5, Dennd6a, Trnp1, Mcm10, Crabp2, Eif2b3, Prickle1, Tedc1, Chrna9, Khk, Tbc1d1, Nol10,
Ampd2, Trappc5, Dhrs4, Gmds, Senp8, Rnf141, Adss2, Mns1, Rhbdf1, Cpm, Osgin2, Cntrob, Cript, Slc43a1, St3gal5, Tpgs2, Ahcyl2, Gchfr, Tmem139, Satb2, Stat6, Mob4, Asb6, Mst1r, C1ql4,
Aida, Rnf187, Anxa5, Snrpa1, Paqr6, Preb, Map2k1, Srrm4, Cc2d1b, Erbb3, Gucy2e, Wdr6, Erln, Tomm5, Fscn1, Aldoa, Fam167b, Hltf, Gpbp1, Grb10, Fhod3, Cebpa, Ermp1, Rgs3, Btbd3,
Bmal1, Mfng, Tctn3, Sf3a3, Cdh10, Faf1, Cfap184, Sez6l2, Cox6c, Mrgbp, Rsf1, Cnih4, Sycp1, Ank2, Mthfr, Srfbp1, Snap23, Izumo4, F3, Tbc1d10b, Tm7sf3, Zfp462, Scn5a, Litaf, Smim8,
Bcl7a, B4galt6, Zbtb11, Znrf3, Flt3l, Plrg1, Vps13d, D630036H23Rik, Col6a5, Slc2a1, Ca7, Mrps24, Ube4a, Synj2, Mnt, Tmem14a, Grk2, Nkapd1, 4933406P04Rik, Hint2, Pcdh15, Obp2a, Ahsa2, Ap5b1, Metap2,
Wnt3, Tpm2, Ramp1, Hcrtr1, Heg1, Mkrn1, Git1, Kcnip1, Pigl, Tmem108, Mynn, Vwf, Mad1l1, Lrrc61, Gm9978, Adgrg2, Lsr, Hmgxb3, Psmc4, Spast, Grin2c, Ntmt1, Rgs7, Mia2, Ccdc25,
Usp46, Dynlt2b, Ndufs2, Klf11, Cnpy3, Mrnip, Igf2bp2, Msc, Exosc8, Lsm12, Elmod1, Ssr4, Atp1b1, Mettl18, Airim, Cpeb3, Gpsm3, Dlgap2, Sncaip, Bambi, Adprm, Hps1, Setd7, H13, Rasl10b,
Pex16, Dclre1b, Rimbp2, Tmem185a, Hacl2, Carf, Spata3, Cdca7, Epha7, Zfp395, Chchd3, Nr2c1, Rbbp5, Ccdc87, Gpsm2, Sipa1l1, Actr8, Skp1, Nek8, Neurod2, Slc66a3, Pde8a, Ggact, Tars2, Ubap2l,
Odr4, Snx1, Stum, C730034F03Rik, Zfp866, Spindoc, Zfp109, Ccer1, Tex19.1, Sh3bp4, Atp5pd, Kdm4c, Mdm2, Xbp1, Csrnp2, Ptgfr, Slc9d1, Card19, Rabac1, Gnal, Tiprl, Usp49, Adgre5, Morn3, Cavin1,
Ephb4, Plekhj1, Eif3m, Ttf2, Rpl32, Slc2a3, Nsf, Mthfd1l, Bahcc1, Tmem219, Arglu1, Eipr1, Gnpda1, Kdm4b, Kash5, H1f3, D2hgdh, Acad12, Atp1a1, Kdm3b, Rusf1, Crat, Ubr7, Chd2, C2,
Dnm1, Arfrp1, Tgfbr3l, Phax, Mdh2, Dctn5, Eomes, Folh1, Pid1, Htra1, Tgfbr1, Ndufb10, Polr2b, Pdzrn3, Ammecr1l, Scg3, Crhr2, Selenoi, Astn2, Drc5, Ddx18, Psma7, Begain, Fam163a, Anapc16,
Ndufb9, Nol11, Klf4, Rffl, Gm10840, Pnck, Strbp, Slc12a4, Odad3, A130057D12Rik, Lemd1, Rps3a1, Rbfox3, Plk3, Tex2, Afmid, Plag1, Psmc2, Fras1, Ccdc137, Rgl2, Skor1, Decr1, Vps13a, Zdhhc19,
Mrpl43, Phf20, Slc44a4, Sufu, Camsap3, Tbkbp1, Herc4, Rgmb, Chmp3, Hoxd9, Gpr17, Shroom3, Rnf123, Sidt2, Tbrg4, Ripply3, Dcun1d3, Zscan22, Anp32b, Lrba, Cmip, Slc2a5, Calr, Lyplal1, Tusc3,
Stimate, Sgpp2, Smarcd1, Edrf1, Smc6, Ago1, Zfp426, Tmem51, Ndufb5, Thsd4, Gigyf1, Phf3, Elac2, Thap12, Col1a1, Hs6st2, Dnajb12, Pcnx4, Gmip, Ramacl, Taf5, Kcnh6, Capzb, Tom1l1, Polr2h,
Wdr37, Arl13b, Mta2, Tes, Fbxw7, Snx24, Pnisr, Fndc4, Ppm1e, Nae1, Aqp5, Rnf10, Ankrd13d, Ubap1, Fuom, Nphp3, Mmp14, Pip5k1b, Ss18l2, Mapt, Map3k7, Ttll13, Calb2, Srrd, Fam162a,
Ankmy2, Zbtb7a, Gapvd1, Snap29, Echs1, Dock1, Thoc1, Bst1, Srf, Dbp, Kif23, Haus2, Alg9, Kmt2e, Pierce2, Sync, Qtgal, Mrps6, Auh, Ints3, Scnm1, Dele1, Cdkl2, Commd2, Nol12,
Aaas, Taf10, Acsf2, Morn2, Klhdc1, Pdyn, Kansl1, Lrrc20, Csnk1d, H1f7, Mrpl57, Acap3, Zfp185, Utp25, Stk39, Cnnm2, Atp5mk, Cpsf6, Upp2, Vwa7, Acvrl1, Nudt3, Nans, Trmt1l, Usp12,
Fkbp3, Plpp6, Gpatch2l, Mknk1, Ndufa6, Kifap3, Arhgap24, Naxe, Ppip5k2, Zfp768, Rmp64, Fam234a, Pou4f3, Clip2, Pdzd7, Atxn1, Galnt13, Foxm1, Pcif1, Prelid3a, Sms, Ctps1, Enah, Sat1, Trappc9,
Slc45a4, Gfm1, Smg7, Ktn1, Btbd7, Gabra5, Dnajc16, Dennd2c, Scg5, Scaf8, Coro2b, Slc25a36, Cds2, Timp1, Atxn7l3, Dgcr6, Pdk3, Nfyc, Ulk4, Kcnt2, Pole2, Tigar, Gcc1, Cpxm1, Alg10,
Nxph3, Fbxo42, Cfdp1, Tipin, Tmem53, Syt12, Golga4, Sinhcaf, Pla2g3, Acbd5, Ptpru, Dlgap3, Cdk2ap1, Arf6, Rbm39, Mapk11, Myl6b, Fut4, Snx17, Samd8, Palld, Chid1, Grwd1, Zyx, Plaat5,
Dipk1c, Ppil6, Pmpca, Tarbp2, Fem1c, Gm10644, Ociad2, Tgfbr3, F8a, Mtch1, Tfg, Ptprcap, Nolc1, Kcnn1, Kif1b, Prps1l3, Sobp, Pak6, Npc2, Bcar3, Kcnj11, Ssmem1, Men1, Nufip1, Gnaz,
Zfp764l1, Pbld2, Srp68, Ppp2r3a, Ulk3, Slc9a3, Cyrib, Fam222b, Rest, Pnma8b, Eral1, Nadk, Zrsr2, Cpne7, Rft1, Ssbp2, Snapc3, Tigd2, Stat5a, Dhx32, Gsap, Phospho1, Elac1, Phlda3, Qrfprl,
Eif4enif1, Tmem179b, Ptpn7, Fbxo9, Coro7, Gulp1, Ciao1, Epha3, Derl3, Cdk18, Hcfc1, Dlx1, Me3, Rfc4, Rab8a, Rhbdd3, Cbx2, E2f7, Slx1b, Cldn12, Nr2f2, Zcchc7, Npm3, Tekt3, Apc2,
Myh14, Actr1a, Slc48a1, Kcmf1, Zfp367, Cip2a, Ppip5k1, Inpp1, Orai2, Marveld1, Manf, 4933428G20Rik, Ccdc82, Thap7, Fbxo5, Disc1, Rbm19, Sorcs2, Srsf5, Kbtbd2, Crybg1, Grin3b, Ankrd54, Hsd3b7, Mapk1ip1l,
Rab42, Gls2, Irf8, Rpl12, Alk, Slc25a28, Nptx2, Leprot, Cracr2a, Sfswap, Fam117b, Ncln, Ccdc149, Zfp365, Nat8l, Tatdn3, Aste1, Cyp51, Coxfa4l3, Bcas2, Slc12a6, Arhgap11a, Usp35, Magel2, Aifm2,
Ankrd44, Tmem167, Crlf2, Kcnj5, Hmmr, Fam124a, Nab2, Ccdc88b, Aebp2, Cd48, Usp19, Lysmd1, Coxfa4, Cdkn2a, Nras, Wwtr1, Snx22, Dnajc24, Runx3, Cimap2, Ripor1, Mideas, Nprl2, Oxa1l, Hmga1,
Crisp2, Mnd1, Rasgrp2, Dock3, Mrps2, Tmem11, Arhgap29, Paox, Tnfrsf1b, Pdcd5, Tspan9, Alkbh4, Kcnk15, Stx17, Ccnd3, Sacs, Crebrf, Thrap3, Ss18, Cd47, Oxnad1, 4930408O17Rik, 9130213A22Rik, Haus3, Sltm,
Slc35d1, Lhfpl2, Cald1, Ankrd27, Eif4b, Rcan1, Atg12, Prss50, Sort1, P3h1, Ankrd46, Rpl14, Parl, Gpr19, H1f10, Rps19bp1, Oxld1, Rab5a, 3110001I22Rik, Sir2l1, Wasf1, Mex3a, Oxr1, Snrnp35, Zzef1,
Rgp1, Zfp260, Slc13a5, Sgk2, Ecel1, Impdh1, Trip12, Npcd, Suco, Srek1ip1, Idh3g, Tmed9, Ppp1r42, Slc25a29, Gm9776, Tmem154, Rhot2, Lhx3, Lrrc56, Dmac2, Ilrun, Zc3h7a, Rab14, Sec16b, Gm11175,
Grik4, Sp5, Dis3l, Fkbp2, Mogat1, Wbp2nl, Sncb, Fastkd1, Sdc3, Gabre, Uchl5, Ppil4, Dus4l, Cenpe, Add3, Rnaset2a, Vrk3, Utp18, Stk3, Adprs, Prkca, Poldip2, Mapda, Kdm5a, Tom1l2,
Slc39a13, Bmf, Fgd1, Aup1, Depdc1b, Traip, Cntnap5b, Virma, 4933430I17Rik, Tdrkh, Map1a, Acsl4, Stk17b, Pcbd2, Fbln2, Ffar4, Ifrd2, Kyat3, Glis1, Ankrd40, Bmpr2, Hoxb7, Irf2bpl, Hoxd4, Gadd45g,
Vasp, Sptlc2, Lrp4, Slc16a8, Ptprm, Plbd2, Map6, Enpp4, Dnajc2, Mkks, Hfm1, Cttnbp2, Tsg101, Wdr17, Ctbp1, Cd164, Rab3gap1, Celsr3, Rassf6, Dennd4c, Zfp511, Tmub1, Gak, Ing1, Efr3a,
Fxyd7, Tmem268, Ctcf, Dhx57, Brk1, Pdk1, 9530068E07Rik, Spaca6, Dguok, Kdm1a, Cul2, Tmem165, Grsf1, Synpo, Ddx55, Tmem183a, Elob, Emilin1, D430019H16Rik, Cpeb1, Snx8, Septin1, Cntnap2, Gtf2i, Mei1,
Pheta2
